GO term: biomineral tissue development
Species: Rattus norvegicus
Database: Gene Ontology annotations
Description: Formation of hard tissues that consist mainly of inorganic compounds, and also contain a small amounts of organic matrices that are believed to play important roles in their formation.
Identifier: GO:0031214
Parent terms: is a tissue development; part of animal organ development
Child terms with annotated genes: bone mineralization (66); tooth mineralization (27); otolith mineralization (5)
Aspect: biological process
Evidence codes: IBA biological aspect of ancestor; IEA electronic annotation; IEP expression pattern; ISO sequence orthology

Genes annotated directly (8):
- Dspp (dentin sialophosphoprotein): involved in, IEP PMID:20425127
- Fam20c (FAM20C, golgi associated secretory pathway kinase): involved in, ISO
- Ddr2 (discoidin domain receptor tyrosine kinase 2): involved in, IEA; ISO
- Enpp1 (ectonucleotide pyrophosphatase/phosphodiesterase 1): involved in, ISO
- Slc20a1 (solute carrier family 20 member 1): acts upstream of or within, ISO
- Mepe (matrix extracellular phosphoglycoprotein): involved in, IEA; IBA
- Fam20a (FAM20A, golgi associated secretory pathway pseudokinase): involved in, IEA; ISO
- Nt5e (5' nucleotidase, ecto): involved in, ISO

Further genes annotated to more specific terms (91):
Tbx1, Wnt11, Ercc2, Pth1r, Adgrf4, Nfix, Atg4b, Tmem38b, Otop1, Prickle1, Itgb6, Gpc3, Tcf7l2, Amtn, Bmp2, Cftr, Herc1, Spp1, Alpl, Sbno2, Gpnmb, Rspo2, Ano6, Ift80, Fgfr2,
Zmpste24, Axin2, Pikfyve, Foxo1, Col1a1, Amelx, Phex, Msx2, Comp, Rogdi, Fgfr1, Wls, Duox2, Ppara, Mmp13, Cer1, Arl15, Oc90, Lox, Cyp27b1, Eif2ak3, Creld2, Klf10, Slc24a3, Pth,
Smpd3, Atp2b2, Lep, Aspn, Icmt, Nectin1, Stim1, Fgfr3, Hacd1, Tspear, Fkrp, Sbds, Alox15, Sp7, Dlk1, Ror2, Atf4, Col1a2, Ankh, Fosl2, Cst5, Col6a1, Ccdc154, Wdr72, Igf1,
Pkdcc, Cnnm4, Otol1, Ptgs2, Fgr, Ptn, Fbxl15, Adgrf2, Phospho1, Asgr2, Ifitm5, Ibsp, Mtss1, Lgr4, Klk4, Snx10
